Organism: Homo sapiens
Source: Harmonizome dataset HMDB Metabolites of Enzymes
Set type: metabolite
Association: protein-metabolite associations by manual literature curation
Measurement: association by literature curation

Genes (34):
CD36, P4HB, CPT1B, CETP, CEL, APOB, MTTP, CPT1A, SLC27A1, APOA5, PNPLA3, LIPG, PNLIP, DGAT1, MGLL, LIPF, MOGAT1, LIPC, CES1, MOGAT2, PLB1, PNPLA4, LIPE, DGAT2, PNLIPRP2,
APOE, APOA1, APOA4, LIPA, CPT2, APOC3, PNLIPRP1, LPL, MOGAT3

Gene set: TG(20:1(11Z)/20:1(11Z)/22:1(13Z))
Link: http://www.hmdb.ca/metabolites/HMDB50511
